# mitochondrial ncRNA surveillance

Organism: Rattus norvegicus
Source: Gene Ontology annotations
Aspect: biological process
Evidence codes: IEA electronic annotation; ISO sequence orthology; ISS sequence or structural similarity

The set of processes involved in identifying and degrading defective or aberrant non-coding RNA transcripts (ncRNAs) within the mitochondrion.

Genes annotated directly (1):
- Supv3l1 (Suv3 like RNA helicase): involved in, ISS; IEA; ISO

Identifier: GO:0035945
Synonyms: mitochondrial aberrant ncRNA catabolic process; mitochondrial ncRNA quality control; mitochondrial non-coding RNA surveillance
Parent terms: is a mitochondrial RNA surveillance
